Organism: Homo sapiens
Source: Rat Genome Database disease ontology annotations
Further genes annotated only to more specific terms: 1332
Evidence codes: EXP inferred from experiment; IAGP association of genotype and phenotype

Genes annotated directly (4):
- CCN6 (cellular communication network factor 6): IAGP PMID:10471507
- IDS (iduronate 2-sulfatase): IAGP from ClinVar PMID:10215411; IAGP from ClinVar PMID:10671065; IAGP from ClinVar PMID:11858372; 1 more
- LTF (lactotransferrin): EXP from CTD PMID:16640825
- TBX4 (T-box transcription factor 4): susceptibility, IAGP PMID:15106123

Disease: arthropathy
A bone disease that is located in the joint.
Identifier: DOID:381
Synonyms: arthropathies; arthroses; Arthrosis; Infectious arthropathy; Joint Disease; joint diseases
Parent terms: is a bone disease; is a bone inflammation disease
Child terms with annotated genes: proximal symphalangism (2); Weill-Marchesani syndrome 2 (1); arthrogryposis multiplex congenita (122); progressive pseudorheumatoid arthropathy of childhood (1); hereditary arterial and articular multiple calcification syndrome (15); Frank-Ter Haar syndrome (1); spondyloarthropathy (70); primary hypertrophic osteoarthropathy (3); neurogenic arthropathy (3); ankylosis (43); synovitis (9); articular cartilage disease (2); hemarthrosis (3); arthritis (881); Hallux Rigidus (1); Synovial Chondromatosis (1); Joint Instability (354); Crystal Arthropathies (28); Arthralgia (47); Temporomandibular Joint Disorders (24); Contracture (54); nail-patella syndrome (2)
